Organism: Mus musculus
Source: MSigDB 2026.2.Mm, Mammalian Phenotype Ontology

Members (16):
- Nsun2 (NOL1/NOP2/Sun domain family member 2)
- B9d2 (B9 protein domain 2)
- Atp11a (ATPase, class VI, type 11A)
- Myo9a (myosin IXa)
- Ssr2 (signal sequence receptor, beta)
- Smg9 (SMG9 nonsense mediated mRNA decay factor)
- Chtop (chromatin target of PRMT1)
- Polb (polymerase (DNA directed), beta)
- 4933434E20Rik
- Rala (Ras like proto-oncogene A)
- Npat (nuclear protein in the AT region)
- Setd5 (SET domain containing 5)
- Sh3pxd2a (SH3 and PX domains 2A)
- Brd2 (bromodomain containing 2)
- Morc2a (microrchidia 2A)
- H13 (histocompatibility 13)

Gene list: MP_REDUCED_SYMPATHETIC_CERVICAL_GANGLION_SIZE
decreased size of one or more of the 3 paravertebral sympathetic ganglia, the superior, middle, and inferior cervical ganglia that provide sympathetic innervation to the smooth muscle, glands, and mucosa of the head
Exact source: MP:0013969
